# central region of growth cone (GO:0090724)

Organism: Rattus norvegicus
Source: miEAA, GO Annotations indirect mature

microRNAs (1):
rno-miR-139-5p
